increased heart left ventricle posterior wall thickness
Rattus norvegicus, Rat Genome Database, Mammalian Phenotype annotations

increase in the depth of the cardiac wall on the posterior side of the heart left ventricle

Identifier: MP:0021161
Synonyms: thick left ventricular posterior wall
Parent terms: is a increased heart left ventricle wall thickness

Genes whose perturbation gives this phenotype (1):
- Myh7b (myosin heavy chain 7B): PMID:32207065
